FETAL HEMOGLOBIN QUANTITATIVE TRAIT LOCUS 1
Homo sapiens, DisGeNET, curated associations

UMLS: C1841621
Class: Finding

Associated genes (4):
- HBB (hemoglobin subunit beta): score 0.40; GENOMICS_ENGLAND; 1 papers
- HBG2 (hemoglobin subunit gamma 2): score 0.40; GENOMICS_ENGLAND; 1 papers
- HBG1 (hemoglobin subunit gamma 1): score 0.30; GENOMICS_ENGLAND; 1 papers
- KRT87P (keratin 87, pseudogene): score 0.30; GENOMICS_ENGLAND; 1 papers
